GO term: lactosylceramide alpha-2,3-sialyltransferase activity
Species: Xenopus laevis
Database: Gene Ontology annotations
Description: Catalysis of the reaction: cytolipin-H + CMP-N-acetylneuraminate = alpha-N-acetylneuraminyl-2,3-beta-D-galactosyl-1,4-beta-D-glucosylceramide + CMP. Alpha-N-acetylneuraminyl-2,3-beta-D-galactosyl-1,4-beta-D-glucosylceramide is also known as GM3.
Identifier: GO:0047291
Parent terms: is a sialyltransferase activity
Aspect: molecular function
Evidence codes: IEA electronic annotation

Genes annotated directly (2):
- st3gal5.L (ST3 beta-galactoside alpha-2,3-sialyltransferase 5 L homeolog): enables, IEA
- st3gal5.S (ST3 beta-galactoside alpha-2,3-sialyltransferase 5 S homeolog): enables, IEA
